Inh L1-2 VIP EXPH5, allen brain
Homo sapiens, Human Reference Atlas ASCT+B tables

Located in: Primary motor cortex
Organ: allen brain
References: Bakken, Trygve E et al. 2021. “Comparative Cellular Analysis of Motor Cortex in Human, Marmoset and Mouse.” Nature 598 (7879): 111–19. https://doi.org/10.1038/s41586-021-03465-8.; https://doi.org/10.1038/s41586-021-03465-8

Gene markers (2):
SCTR, ST18
